Abnormal Fetal Atrioventricular Canal Morphology MP:0006107
Mus musculus, Enrichr library MGI Mammalian Phenotype Level 4 2024

Set type: genes associated with a phenotype
Resource: http://www.informatics.jax.org/

Genes (13):
Tbx2, Chtop, Snai2, Tmod1, Pitx2, Aldh1a2, Nkx2-5, Cxadr, Tbx1, Tbx3, Sox7, Osr1, Nf1
